Organism: Homo sapiens
Source: Harmonizome dataset GWASdb SNP-Phenotype Associations
Set type: phenotype
Association: gene-phenotype associations by manual GWAS curation
Measurement: genetic association by data aggregation from genome-wide association and other genetic association studies

Genes (24):
- THADA (THADA armadillo repeat containing)
- YAP1 (Yes1 associated transcriptional regulator)
- ERBB3 (erb-b2 receptor tyrosine kinase 3)
- HMGA2 (high mobility group AT-hook 2)
- LHCGR (luteinizing hormone/choriogonadotropin receptor)
- DENND1A (DENN domain containing 1A)
- CDK2 (cyclin dependent kinase 2)
- AOPEP (aminopeptidase O (putative))
- FSHR (follicle stimulating hormone receptor)
- INSR (insulin receptor)
- VCAN (versican)
- GPC6 (glypican 6)
- ZBTB20 (zinc finger and BTB domain containing 20)
- NDFIP2 (Nedd4 family interacting protein 2)
- IFT81 (intraflagellar transport 81)
- SMAD3 (SMAD family member 3)
- PRKN (parkin RBR E3 ubiquitin protein ligase)
- ATP2A2 (ATPase sarcoplasmic/endoplasmic reticulum Ca2+ transporting 2)
- ST3GAL4 (ST3 beta-galactoside alpha-2,3-sialyltransferase 4)
- KIAA1217 (KIAA1217)
- NKAIN2 (sodium/potassium transporting ATPase interacting 2)
- FAM216A (family with sequence similarity 216 member A)
- GLI3 (GLI family zinc finger 3)
- RAD9B (RAD9 checkpoint clamp component B)

Gene set: polycystic ovaries
A complex disorder characterized by infertility, HIRSUTISM; OBESITY; and various menstrual disturbances such as OLIGOMENORRHEA; AMENORRHEA; ANOVULATION. Polycystic ovary syndrome is usually associated with bilateral enlarged ovaries studded with atretic follicles, not with cysts. The term, polycystic ovary, is misleading. (Experimental Factor Ontology, EFO_0000660)
Link: http://jjwanglab.org/gwasdb/gwasdb2/gwasdb2/go_trait/HP:0000147
